# Immune thrombocytopenia

Organism: Homo sapiens
Source: Orphanet rare diseases and associated genes

A rare autoimmune coagulation disorder characterized by isolated thrombocytopenia (a platelet count <100,000/microL), in the absence of any underlying disorder that may be associated with thrombocytopenia.

Associated genes (1):
- FCGR2C (Fc gamma receptor IIc (gene/pseudogene)): candidate gene tested, (not yet assessed) PMID:17827395

Identifier: ORPHA:3002
Parent terms: is a Autoimmune thrombocytopenia
